congenital dyserythropoietic anemia type II
Danio rerio, Alliance of Genome Resources disease annotations

A congenital dyserythropoietic anemia characterized by mild to severe anemia, bi- and multinucleated erythroblasts in bone marrow, jaundice and splenomegaly and may lead to liver iron overload and gallstones that has material basis in homozygous or compound heterozygous mutation in the SEC23B gene on chromosome 20p11.23.

Identifier: DOID:0111401
Synonyms: CDA II; CDAN2; CDA type 2; CDA type II; congenital dyserythropoietic anaemia type 2; congenital dyserythropoietic anaemia type II
Parent terms: is a autosomal recessive disease; is a congenital dyserythropoietic anemia
Evidence codes: IEA electronic annotation

Associated genes (2):
- sec23a (Sec23 homolog A, coat complex II component): implicated via orthology, IEA based on SEC23 (Sce)
- sec23b (SEC23 homolog B, coat complex II component): implicated via orthology, IEA based on SEC23 (Sce), SEC23B (Hsa)
